Organism: Homo sapiens
Source: Harmonizome dataset Pathway Commons Protein-Protein Interactions
Set type: interacting protein
Association: protein-protein associations from low-throughput or high-throughput protein-protein interaction data
Measurement: association by data aggregation

Genes (660):
MTDH DSP THUMPD1 HNF4A HDLBP KIFC1 ASF1A API5 KRT8 SRSF6 NOP9 EIF3B TRMT112 LSM14B NARS1 MATR3 HNRNPF CNDP2 MARCKSL1 ASB6 GTPBP1 USP39 DNAH1 PRDX1 CDC5L
RPL17 EIF2S1 ATP2A2 RTCB RPS9 RFC1 NUCLEOLIN RPS23 SRSF4 RPL8 FERMT2 HSPA5 XRCC6 SRSF9 XPA PRDX6 ALK TRIM28 JAK1 H1-5 GOT1 RAB1A SARS1 IKBKE TRIM25
HEBP2 HMGB3 RRP12 RTRAF POP4 NELFB EHHADH TATDN1 ACTN4 LUC7L3 PCBP2 NUDT21 AP3D1 GRB7 HSP90AB1 SART1 MYBBP1A EIF4G1 RPL36A UBAP2L USP7 HNRNPK PSMD6 RPL19 XRCC5
RNMT RPS25 IDH2 THRAP3 PABPC1 DDX3Y GMDS YWHAB SNRPC RECQL OXCT1 ZC3H15 SRSF11 RPL18 TRA2B RPS3 EIF3F YTHDF2 LSM6 RSL1D1 EMG1 COPA HNRNPDL IPO7 ISG15
NAE1 FUBP1 EEF2 C19orf53 RAN H3-3A ASPH PSMC6 FKBP1A RARS1 SSBP1 RPN1 NME2 RBM3 TMED10 SNRPB2 DHX29 ZRANB2 TOP1 RBM14 RPS7 H4C6 KARS1 PARP1 CENPV
TARS2 CTH TBL2 ADD1 HNRNPA0 HKDC1 NOB1 POLR2E NXF1 TPM1 HSPH1 GTF2B PKLR RPS13 KPNA2 POLD1 AUH PUF60 KHSRP SF3B1 RBM12 RBM42 EXOSC4 MYH10 TOX4
PUS7 DNM1L DYNC1H1 HNRNPM SF3A3 DHX15 ATP5F1B RAP2C GTF2E1 METTL1 PRPF31 OTUB1 CPSF7 EIF3A FEN1 MPHOSPH10 ECPAS ACTB OGFOD1 SRSF3 NPM1 HARS2 DHX9 PECR TYMS
DDX3X ILF3 DDX42 SRRT RAB10 COPG1 DUS3L CCDC59 HMGB2 TIA1 RPA1 MARK2 EIF4A1 CLIC1 DCPH1 EEF1A1 KRT10 NUMA1 UBE2L3 NMT1 G3BP2 POLRMT ANP32A PSMD2 CPSF1
SRP14 POP5 EIF3L POLR2H MPG MSH2 NONO LIN28B PRMT1 FN1 PPAT RPS19 MRM1 RPS4Y2 HNRNPAB SF3B2 STOM DIS3 DDB1 MED14 GARS1 GAPDH SMURF2 MARCKS H1-4
HNRNPH1 PPP1CA HSPA8 AARS1 LAD1 ILF2 PEG3 LRPPRC POLR1C LONP1 CCAR1 RPL26 MARS1 PRXL2A EWSR1 STRAP TNPO2 CAD CSE1L CPSF6 LSM14A HADHA NOA1 HSP90B1 EZR
SUMO1 TUBB2A NSFL1C DNAJC9 TSN EIF4G3 SPATS2L MAP4K4 ASNS TPI1 SUB1 HEXIM1 PARP2 ZFP91 LDHA SF3B3 TUBA1B UGDH POLG2 IPO5 RPS24 MCM3 RPL35 CS HYOU1
U2AF2 INPP4B DDX1 PBXIP1 NARS2 HDHD5 HNRNPR MSN RPS4X SERBP1 MICU1 ALDOC TXN FLNB PRRC2A LUC7L ABT1 CMBL POLR3A HSP90AA1 DKC1 IK DDX18 PLPBP AHCY
H1-0 UBA1 IMP3 SDAD1 AIMP1 SNRPD3 CTNND1 WDR1 NACA RPS29 PRPF19 ESYT1 SYNCRIP SEC23A PFKP TSLIG3B RPL31 SND1 PABPN1 YWHAZ SRP9 ERI1 PRKCI HEXIM2 RPS2
MTREX DTYMK TAF15 CSDE1 BUD23 DPY30 LIG3 PRKAR2A RFC4 FH HADHB SUPT5H ELF3 RPS15A RPS18 PGD G6PD RADIL GAR1 TJP1 USP10 SMARCC1 DDX5 MSH3 ACAA1
RPP30 PLK1 RPL5 SNRNP70 HUWE1 CDC73 AIMP2 RPS12 HSPA1B KRT77 HSPA9 NFATC2IP TUBA3C LSM2 TARDBP RBM39 NIF3L1 CFL1 PDIA3 HSPE1 RBMX ANP32B HMGB1 TSLIG2 CRK
HNRNPA2B1 SRSF1 DDX17 TFAM RPS8 NPEPPS GEMIN5 TRMT6 DDX21 ARPC4 HNRNPH3 SMU1 ABCF1 A1CF NOP56 NME1 ARF1 NDUFAF1 LSM3 RPA3 EEF1A2 TUBB4B KRT19 PCK2 DHX38
DAZAP1 FASN PKM MCTS1 KRT18 ALYREF QARS YWHAE TMEM214 FHOD1 UBC SREK1 EIF3E VCL LRRC59 TFPI IQGAP1 ISOC1 VCP ESF1 RPP38 EIF2S2 PRDX2 ARHGAP1 CPSF2
XRN2 PDF HSPD1 DECR1 TUBB3 TKT PTBP1 HARS1 FXR1 DBR1 ZC3HAV1 DTD1 DARS1 DDB2 UHRF1 RPS27 PIP4K2A SLC3A2 GANAB EPRS1 RPL22 CTSD SPTAN1 PSMC1 DHX16
NUSAP1 IGF2BP1 FBL ASCC3 EIF4B RUVBL1 IGF2BP3 POLR2C LARS1 JUP RPS6 TJP2 ACAD9 OXSR1 CDK2 NOLC1 RPS16 ACTN1 SIN3A GPI PSPC1 PES1 ACTC1 ABAT PRDX3
ANXA2 HNRNPA1 SEC22B ZNFX1 PUS1 ME2 SGPL1 EEF1G CTTN PRPF8 RPS28 GTF3C4 SHMT2 CLTC SLIRP RPL38 P4HB BCLAF1 CAPRIN1 HNRNPA3 SNRNP200 MOGS EIF3D ELAVL1 LUC7L2
PFN1 DDX39B RPL23A LSM1 MYH9 SRSF7 IDH1 RPS17 ZC3H4 SIRT7 PSMA5 MAP4 TIAL1 CHCHD1 TUBB1 CUL3 TAGLN2 AHNAK GPKOW PSMA7 TUBA1A SSB HNRNPL RPS14 EEF1E1
MTHFD1 PDIA4 PSTPIP1 NOC4L RACK1 SRSF5 MRPS12 MSH6 MRPS23 DDX54 YBX1 PAFAH1B1 MYO1E RPS11 GTF2I SYNE1 GUF1 CNBP SNRPA1 TMX1 CCDC86 CLTCL1 SUMO2 NSDHL IARS1
TRMT61A ADD3 RPL23 EML4 CDK5 CAND1 ACLY DDX6 EFTUD2 POLR3C HNRNPU PCBP1 TUBB EXOSC6 RPLP0 VHL RBM19 RBBP6 CIRBP DAGLB XRCC1 CCT7 FUS KPNB1 HSPB1
PEG10 MDH2 LSM7 LYZ FIS1 GSN FLNA PHGDH TFB2M COBLL1 TUBA1C RPA2 PRP4K SF3B5 RPS26 SNRPD2 PGM2 CNP ALDOA RPL26L1 RXRB PSMB2 VPS45 HNRNPLL PTMA
NPLOC4 MCM5 SRSF2 GRWD1 KHDRBS1 YBX3 BYSL APEX1 RBM15 SNRPD1 CLNS1A XPO5 RPL3 EIF4H SNRPA NHERF1 RPS10 DDX47 TRAF6 RPS3A CAPN2 METTL17 ACO2 ETFA NEDD8
HNRNPD PAPSS1 LRRC47 EIF3C EGFR H1-10 G3BP1 IGF2BP2 KYNU PLCB3 FASTKD2 TSLIG3A PYGB TRAP1 RTCA ZNF787 PGK1 EPB41L2 GTF2E2 PPP2R2D SFPQ RPL24 ENO1 NSUN2 PFKL
BZW1 TIMM44 DRG1 PRKDC RBM27 EIF2S3 NAA38 OPA1 U2AF1 RAB7A

Gene set: ATIC
5-aminoimidazole-4-carboxamide ribonucleotide formyltransferase/IMP cyclohydrolase. This gene encodes a bifunctional protein that catalyzes the last two steps of the de novo purine biosynthetic pathway. The N-terminal domain has phosphoribosylaminoimidazolecarboxamide formyltransferase activity, and the C-terminal domain has IMP cyclohydrolase activity. A mutation in this gene results in AICA-ribosiduria. [provided by RefSeq, Sep 2009] (NCBI Entrez Gene Database, 471)
Link: http://www.ncbi.nlm.nih.gov/gene/471
